Gene list: MP_ABNORMAL_TESTIS_SIZE
Species: Mus musculus
Database: MSigDB 2026.2.Mm, Mammalian Phenotype Ontology
Description: anomaly in the size of the male reproductive glands
Exact source: MP:0004849

Members (878):
Sptbn1, Fbxo7, Arx, Atr, Far1, Mkrn2, Rnf216, Upf3a, Faap100, Ehd4, Rxfp2, Pex7, Rad21l, Wdr11, Amelx, Cyp11a1, Tmc7, Lgals3, Bend2, Ptp4a2, Clasp1, Adipor2, Mpig6b, Spata2, Vps54,
Rad18, Top6bl, Pafah1b2, Fam167a, Dnaaf3, Tgds, Cga, Zfp474, Ranbp2, Atf2, Hhat, Ccnb1ip1, Pdp1, Patz1, Snai2, Ebf2, Gfi1b, Zc2hc1c, Krt1, Kansl1l, Fa2h, Zfp110, Fam221a, Rec114, Pdpk1,
Brwd1, Kctd13, Mc3r, Prr19, Kdm3a, Hoatz, Pcgf2, Eif4g3, Tmem45a, Spast, Mcm9, Ubqln4, Calb1, Trim37, Rln1, Parl, Or9g4, Adra2a, Peg3, Fhl5, P2rx2, Srd5a2, Limk2, Cby3, Lep,
Prdm9, Ewsr1, Prss33, Mplkip, Cep131, Atf7ip2, Bmal1, Chchd10, Brdt, Sp4, Pick1, Pla2g2f, Iqch, C9orf72, Sult1e1, Siah1a, Setx, Rbm22, Terb2, Nek1, Cadm1, Clcnkb, Tent4a, Crisp4, Zfp644,
Csnk1g2, Spag16, Spmap2, Tdrkh, Spata16, Wdr48, Txndc5, Asah1, Prdx4, Safb2, Agpat2, Usp1, Tert, Adamts12, Pla2g5, Lhx3, Alk, Mlh3, Cyp19a1, Egr4, Kl, Rpl39l, Poc5, Rad50, Ing2,
Etv5, Wt1, Morc2b, Bub1, Nhlh2, Entr1, Bnc1, Zswim7, Gm5148, Prss35, Slc14a2, Dynlt2a1, Cenpb, Mark4, Inhba, Phf13, Mei4, Cacna1g, Rpl10l, Insl6, Folr1, Rpap3, Dmc1, Dnaja1, 1700102P08Rik,
Rapgef5, Ddhd1, Tmem237, Taf7l, Cxcr4, Ppp2r1b, Ube3a, Cdkn2d, Arfip1, Nr2c2, Prdm1, 4930590J08Rik, Kif13a, Wwox, Gtf2a1, Gal, Scml2, Meiosin, Brme1, Fanca, CK137956, Klhl1, Pign, Rhobtb3, Islr,
Casp2, Cyp26b1, Ccna1, Adam26a, Rspo1, Pik3cb, Prss55, Apbb1ip, Nos1, Cfap119, Pfdn5, Cbfa2t2, Rab11fip2, Fstl3, Gstk1, Lbr, Eif2s3y, Map3k9, Msh4, Pum1, Trappc1, Nabp1, Lamp1, Oca2, Prokr2,
Dcun1d1, Bmp4, Xpa, Lgr4, Tbc1d4, Pramel12, Nppc, Brip1, Klhl10, Apobec1, Npepps, Zfp628, Pfkm, Nf1, Klhl6, Psip1, Bmi1, Csf3r, Nos2, Cib1, Mrnip, Celsr1, Csnk2a2, Zbtb46, Tex14,
Fah, C1qtnf12, Cand1, Psmb11, Pdcd6ip, Gkap1, Cthrc1, Cbx3, Pdcd7, Actl7b, Tyro3, Papolb, Mfsd2a, Lamtor1, Spata20, Shcbp1l, Sh2b1, Plppr5, Nemp1, 2510002D24Rik, Reg3b, Tex19.1, Prl3c1, Pdcl2, Adamtsl2,
Fancd2, Hfm1, Lrat, Ccdc88c, Rnf168, Swsap1, E2f1, Nkapl, Inha, Mybl1, Hormad2, Adgrg1, Ahr, Ppm1d, Hdac2, Cdan1, Tex15, Zc3hc1, Gpat2, Greb1l, Gt(ROSA)26Sor, Egr1, Pepd, Cpeb1, Tas2r139,
Ccdc178, Fgd5, Spmip7, Ncoa2, Tsga8, Gnrh1, Tdrd12, Arl16, Blk, Baz2a, Rnf4, Il9, Kcnh8, Fgf9, Ulk3, Pgbd1, Dnd1, Pld6, Tbc1d20, Tmem119, Bmp3, Fancg, Nxf2, Dkkl1, Krt2,
Zbtb16, Csf1, Zglp1, Ubb, Sox3, Npr3, Syce3, Gm38999, Slc19a2, Tsc22d3, Meis3, Xkr8, Krt72, D1Pas1, Ggt1, Aff4, Crem, Zc3h14, Tdrd9, Tle3, Ccnd2, Gal3st1, Odf4, Fshr, Nkd1,
Thap4, Spdya, Hmga1, Tdrd1, Snrpe, Cnot7, Npbwr1, Cdkn2a, Extl3, Chtf18, Prss47, Htr1b, Chd7, Ago4, Snord50a, Acvr2a, Arl4a, Btbd18, Rad23b, Zcchc8, Gpld1, Slc14a1, Ptgis, Fus, Six5,
Katnal1, Tdrd5, Akap9, Sycp3, Cep250, Pde11a, Mfng, Atat1, Guf1, Sacm1l, Lhcgr, Atn1, Cfap91, Tusc2, Agtpbp1, Sycp2, Chmp2b, Dazap1, Sox8, Stag3, Pi16, Fmr1, Emc10, Mov10l1, Psap,
Larp1, Spata31f3, Adad2, Nphp1, Kif18a, Fbxl3, Il21, Arhgap28, Drd2, Pgc, Zfp148, Plat, Golga3, Gga1, Ehd1, Hprt1, Phf19, Mtmr14, Fshb, Tgfb2, Kitl, Hsp90aa1, Fads2, Sgo2a, Rfwd3,
Rxfp1, Tmem203, Elovl2, Galnt3, Tcf21, Henmt1, Crx, Tsx, Clca2, Prkab1, Adgrg2, Foxp3, Axdnd1, Hsf5, Sall3, Zdhhc19, Spo11, Smad1, Rnf212, Zfp42, Acox1, Atm, Tdrd7, Clpp, Rnf138,
Spocd1, Map7, Drc7, Hspbp1, Sirt1, Nr0b1, Sbspon, Cldn11, Polg, Lrrc8c, Pofut2, Ift56, Fbrsl1, Mad2l2, Sox30, Piwil2, Lrfn3, Clcn2, Ncoa1, Arid5b, Gabra5, S100a1, Rec8, Tpst2, Bard1,
Nt5e, Fance, Fbxo43, Abi2, Tspan32, Bmpr1b, Dpy19l2, Garin1b, Faap20, Sohlh1, Drgx, Marchf6, Utp14b, Kctd19, Rnf17, Brca1, Rabgap1, Tmem240, Hsd17b3, Kbtbd11, Cdkn1b, Tmf1, Vrk1, Tmprss2, Endog,
Pot1b, Foxe3, Rimklb, Tnfsf8, 1700028K03Rik, Katnb1, Ubtf, Exo1, Vps13b, Stk10, Faiml, Nr5a1, Cul4a, Epb41l2, Arsa, Rfx2, Uts2b, Meiob, Esr1, Psma8, Mns1, Katna1, Naa10, Tph2, Tcf25,
Cntd1, Terc, Cep70, Hcls1, Hspa4, Hoxa10, Id3, Hivep1, Ctcfl, Mast4, Mdc1, Plpp6, Cyren, Asmt, Hmox1, Pdk2, Spata22, Helq, Txlna, Pcyt1b, Ap4e1, Cnpy2, Cngb3, Pttg1, Aqp8,
Kit, Asz1, Brd7, Gja1, Atp1b1, Hdgfl1, Wdr62, Slc37a2, Gm17266, Pdk1, Ssmem1, Xpo4, Sgpl1, Slitrk1, Pum2, Pramel1, Cib4, Fbxw18, Fndc3a, Thumpd1, Disp3, Parp12, Zdhhc14, Mfsd1, Pax8,
Fgd3, Golga2, Tcfl5, Bud31, Kpna6, Mvk, Ide, Rnf8, Mycbpap, Fbxo47, Stc2, Ids, Dhh, Pgap6, Pth2, Msh5, Gnrhr, Pcnt, Tbpl1, Piwil1, Gpx1, Septin12, Pank2, Alkbh5, Ranbp9,
Pin1, Lmtk2, Tial1, Ccne2, Slc25a3, Mcm8, Cnbd2, Fanci, Jazf1, Topaz1, Dnmt3l, Atg14, Usp17lc, Agps, Hormad1, Rad51c, Wfdc15a, Gigyf2, Lancl1, Fancm, Dmrt1, Sohlh2, Eppin, Rac1, Siglech,
Tmem278, Otx1, Cibar1, Bmyc, Tmem97, Man2a2, Lasp1, Stub1, Map2, Plk4, Vgf, Smyd4, Cer1, Taf4b, Bsg, Wnt11, Dazl, Dbndd2, Aoc1l1, Pitx2, Safb, Mogat2, Zfp541, Gtsf1, Lrguk,
Timp1, Ddx25, Slc12a2, Insl3, Ccdc152, Fads1, Zfp384, Ccdc182, Rtn4rl2, Lst1, Tkt, Cygb, Adgb, Adm2, Gas2l1, Gtf2i, Strbp, 4930447C04Rik, Eif2s2, Unc13b, Bcl2l1, Pcsk1, Pnldc1, Kif6, Sh2d3c,
Tafazzin, Selenot, Garin2, Snord50b, Gna15, Pllp, Rbm5, Plxna4, Nanos2, Jam3, Vdac3, Nlrp9b, Cdk4, Mlh1, Tinf2, Tacstd2, Hsf2, Rapgef6, R3hdm1, Ch25h, Slc26a4, Trappc2l, Ybx3, Bambi, Chchd2,
Cfap65, Lipe, Kcnn4, Prkcq, Pabir2, Hmga2, Ror2, Rpe, Fancl, Card11, Eif4enif1, Zfp296, Rbm46, Mei1, Camk4, Ybx2, Ythdc2, Trp53inp2, Rassf8, Pole2, Pias2, Ak7, Tesmin, Canx, Gabrg2,
Sun1, Srr, Gbgt1, Cyct, Gpr160, Pold3, Acss3, Adarb2, Plcb1, Sbf1, Pramel13, Mcph1, Hspa2, Hadh, Ankrd31, Syce2, Sppl2c, Cdk2, Gba2, Cactin, Fam170a, Ddx4, H3f4, Tmem184b, Hoxa11,
Rab18, Rabl2, Meioc, Or1e21, Plekha1, Cst8, Cep63, Ube2j2, Ppp1cc, Nr0b2, Fancc, Syce1, Cd27, Kdm4d, Porcn, Scel, Bag5, Hip1, Sun3, Orai1, Vdr, Baiap2, Foxc1, Bcl2l2, Shoc1,
Ghr, Tex46, Mlx, Chuk, Bcorl1, Nanos3, Xrcc5, Hsf2bp, Bco2, Dmrtb1, Trim41, Ggnbp2, Slx4, Abo, Rbm10, Acvr1b, Zmym3, Scai, Ovol1, Tst, Pdgfra, Adamts2, Mark2, Redic1, Eno4,
Slc4a2, Lhb, Fbxo38, Efcab5, Emsy, Dedd, Knstrn, H2ax, Rhag, Kpna2, Majin, Smc1b, Spidr, Scaper, Psmc3ip, Gprc6a, Ctsl, Dmrtc2, Mc5r, Spink2, M1ap, Lmna, Trip13, Zfand6, Adamts16,
Brca2, Cdh11, Tdrd6, Pot1a, Bmp8b, Ccdc183, Il25, Ndrg3, Nkx2-1, Adgrv1, Alkbh1, Nhsl1, Gp1bb, Rfk, Trp53, Piwil4, Tubb4b, Fyn, Kcnab3, Mael, Tacr3, Morc1, Setd3, Kiss1r, Sinhcaf,
Wwtr1, Cdkn1a, Tspyl5, Fkbp4, Ar, Kash5, Chfr, Stx2, Gpbar1, Stk35, Myo1g, Zcwpw1, Twist2, Tasp1, Loricrin, Otx2, Trex1, Ptdss2, Rad51ap2, Pldi, Adra1b, Pms2, Ube2b, Sox2, Sycp1,
Fkbp6, Mir202, Dnmt3c, Lypd6, Upk1a, Cks2, Nfe2l2, Aspm, Fxr1, Bax, Chst8, Boll, Rbmxl2, Ndc1, Tmed10, Men1, Hsd17b4, Slc25a31, Nutm1, Fancb, Gabrr2, Cdkn2c, Foxa3, Prdm5, Pafah1b1,
Lama2, Tnf, Krt33b
